Bothrops jararacussu: curated Gene Ontology annotations
Source: UniProt-GOA
Evidence codes: EXP inferred from experiment; ISS sequence or structural similarity; TAS traceable author statement

extracellular region (cellular component, GO:0005576)
- P45881 (Basic phospholipase A2 homolog bothropstoxin-II): located in, EXP PMID:9619591
- B2D1Y0 (Phospholipase A2 inhibitor BjussuMIP): located in, EXP PMID:18549822
- Q8AXY1 (Acidic phospholipase A2 BthA-1): located in, EXP PMID:12167491
- Q90249 (Basic phospholipase A2 homolog bothropstoxin-I): located in, EXP PMID:3176051
- Q7T1M3 (Bradykinin-potentiating and C-type natriuretic peptides isoform 2): located in, EXP PMID:18200607; located in, EXP PMID:18400032; located in, EXP PMID:15912471
- P0DV78 (L-amino-acid oxidase BjussuLAAO-II): located in, EXP PMID:28495622
- Q6TGQ9 (L-amino-acid oxidase BjussuLAAO-I): located in, EXP PMID:22490662
- NGF (Venom nerve growth factor): located in, ISS
- Q7T229 (Snake venom serine protease homolog): located in, EXP PMID:15994137

A2-type glycerophospholipase activity (molecular function, GO:0004623)
- Q8AXY1: enables, EXP PMID:12167491

L-amino-acid oxidase activity (molecular function, GO:0001716)
- P0DV78: enables, EXP PMID:30534149; enables, EXP PMID:28495622
- Q6TGQ9: enables, EXP PMID:22490662

L-phenylalaine oxidase activity (molecular function, GO:0106329)
- P0DV78: enables, EXP PMID:30534149
- Q6TGQ9: enables, EXP PMID:22490662

metalloendopeptidase inhibitor activity (molecular function, GO:0008191)
- NGF: enables, ISS

negative regulation of cell growth (biological process, GO:0030308)
- P83519 (C-type lectin BJcuL): involved in, TAS PMID:10628348; involved in, TAS PMID:11478954
